Organism: Homo sapiens
Source: miEAA, miRPathDB GO Molecular function mature

microRNAs (12):
hsa-miR-18a-5p, hsa-miR-206, hsa-miR-346, hsa-miR-22-3p, hsa-miR-5590-5p, hsa-miR-27a-3p, hsa-miR-1263, hsa-miR-138-5p, hsa-miR-4278, hsa-miR-196b-5p, hsa-miR-519c-3p, hsa-miR-488-5p

microRNA set: steroid hormone receptor activity
